# prochlorperazine

Organism: Homo sapiens
Source: DSigDB
Evidence: approved drug, ChEMBL activity

Targets (15):
- EHMT2 (euchromatic histone lysine methyltransferase 2): Potency 7943.3 nM; Potency 15848.9 nM; Potency 14125.4 nM
- CYP2C9 (cytochrome P450 family 2 subfamily C member 9)
- TP53 (tumor protein p53): Potency 15848.9 nM
- CYP3A4 (cytochrome P450 family 3 subfamily A member 4)
- CBX1 (chromobox 1): Potency 31622.8 nM
- CYP2D6 (cytochrome P450 family 2 subfamily D member 6 (gene/pseudogene)): Potency 794.3 nM; Potency 398.1 nM; AC50 794.33 nM; AC50 398.11 nM
- CYP1A2 (cytochrome P450 family 1 subfamily A member 2): AC50 2511.89 nM; AC50 1000.0 nM
- BAZ2B (bromodomain adjacent to zinc finger domain 2B): Potency 19952.6 nM
- IDH1 (isocitrate dehydrogenase (NADP(+)) 1): Potency 14581.0 nM
- MCL1 (MCL1 apoptosis regulator, BCL2 family member): IC50 3773.28 nM
- MPHOSPH8 (M-phase phosphoprotein 8): Potency 15003.0 nM
- GMNN (geminin DNA replication inhibitor): Potency 11582.1 nM
- CYP2C19 (cytochrome P450 family 2 subfamily C member 19): AC50 1995.26 nM; Potency 1995.3 nM
- ATXN2 (ataxin 2): Potency 19952.6 nM; Potency 31622.8 nM
- KDM4A (lysine demethylase 4A): Potency 44668.4 nM
